Set: M1 macrophage:Undefined
Species: Homo sapiens
Database: Enrichr library CellMarker Augmented 2021
Set type: marker genes of a cell type
Resource: http://biocc.hrbmu.edu.cn/CellMarker/

Genes (14):
CD68, CD80, CD86, CLEC7A, FCGR1A, FCGR2A, FCGR2B, FCGR2C, FCGR3A, FCGR3B, IRF5, MERTK, ROS1, STAT1
